Organism: Mus musculus
Source: Alliance of Genome Resources curated wild-type expression
Aspect: anatomical structure

Genes expressed here (1):
- Itgb1bp2 (integrin beta 1 binding protein 2): (TS23, RNA in situ) PMID:21267068

Structure: hip rest of mesenchyme
Identifier: EMAPA:18434
Parent terms: part of hip mesenchyme
